Disease: Secondary physiologic amenorrhea
Species: Homo sapiens
Database: DisGeNET, all sources
UMLS: C0232940
Class: Disease or Syndrome

Score 0.1 to 0.3 (50):
- FSHR (follicle stimulating hormone receptor)
- BMP15 (bone morphogenetic protein 15)
- NR5A1 (nuclear receptor subfamily 5 group A member 1)
- FOXL2 (forkhead box L2)
- CAV1 (caveolin 1)
- DIAPH2 (diaphanous related formin 2)
- DUSP6 (dual specificity phosphatase 6)
- EIF2B1 (eukaryotic translation initiation factor 2B subunit alpha)
- ERCC6 (ERCC excision repair 6, chromatin remodeling factor)
- BPTF (bromodomain PHD finger transcription factor)
- FGF8 (fibroblast growth factor 8)
- FGFR1 (fibroblast growth factor receptor 1)
- FOS (Fos proto-oncogene, AP-1 transcription factor subunit)
- GNRH1 (gonadotropin releasing hormone 1)
- GNRHR (gonadotropin releasing hormone receptor)
- ANOS1 (anosmin 1)
- KISS1 (KiSS-1 metastasis suppressor)
- LHB (luteinizing hormone subunit beta)
- LMNA (lamin A/C)
- MT-TT (mitochondrially encoded tRNA threonine)
- POLG (DNA polymerase gamma, catalytic subunit)
- PPARG (peroxisome proliferator activated receptor gamma)
- PSMD12 (proteasome 26S subunit, non-ATPase 12)
- TAC3 (tachykinin precursor 3)
- TACR3 (tachykinin receptor 3)
- WRN (WRN RecQ like helicase)
- FGF17 (fibroblast growth factor 17)
- EIF2B4 (eukaryotic translation initiation factor 2B subunit delta)
- EIF2B3 (eukaryotic translation initiation factor 2B subunit gamma)
- EIF2B2 (eukaryotic translation initiation factor 2B subunit beta)
- EIF2B5 (eukaryotic translation initiation factor 2B subunit epsilon)
- PAPSS2 (3'-phosphoadenosine 5'-phosphosulfate synthase 2)
- HS6ST1 (heparan sulfate 6-O-sulfotransferase 1)
- AGPAT2 (1-acylglycerol-3-phosphate O-acyltransferase 2)
- SPIDR (scaffold protein involved in DNA repair)
- NSMF (NMDA receptor synaptonuclear signaling and neuronal migration factor)
- ERAL1 (Era like 12S mitochondrial rRNA chaperone 1)
- BSCL2 (BSCL2 lipid droplet biogenesis associated, seipin)
- PSMC3IP (PSMC3 interacting protein)
- CHD7 (chromodomain helicase DNA binding protein 7)
- WDR11 (WD repeat domain 11)
- MRPS22 (mitochondrial ribosomal protein S22)
- NUP107 (nucleoporin 107)
- PROK2 (prokineticin 2)
- SPRY4 (sprouty RTK signaling antagonist 4)
- KISS1R (KISS1 receptor)
- PROKR2 (prokineticin receptor 2)
- NOBOX (NOBOX oogenesis homeobox)
- CAVIN1 (caveolae associated protein 1)
- FIGLA (folliculogenesis specific bHLH transcription factor)

Score below 0.1, mostly text-mined (8):
BRD2, AR, CD38, FMR1, GDF9, LHCGR, PTH, DICER1
